Cystic Neoplasm
Homo sapiens, Harmonizome dataset DisGeNET Gene-Disease Associations

Link: https://www.disgenet.org/browser/0/1/0/C1333190
Set type: disease
Association: gene-disease associations curated from genetic association studies
Measurement: genetic association by data aggregation from genome-wide association and other genetic association studies

Genes (7):
CEACAM5, CSF3, KRAS, PCNA, PIK3CA, PTCH1, TP53
